hyperphosphatasia with impaired intellectual development syndrome
Xenopus laevis, Alliance of Genome Resources disease annotations

An autosomal recessive intellectual developmental disorder characterized by hyperphosphatasia and intellectual disability. Distinctive facial features including hypertelorism, long palpebral fissures, a nose with a broad bridge and a rounded tip, downturned corners of the mouth, and a thin upper lip are also often observed.

Identifier: DOID:0070431
Synonyms: HPMRS; hyperphosphatasia-intellectual disability syndrome; hyperphosphatasia with intellectual disability syndrome; hyperphosphatasia with mental retardation; hyperphosphatasia with mental retardation syndrome; Mabry disease
Parent terms: is a autosomal recessive intellectual developmental disorder; is a phosphorus metabolism disease; is a Multiple Abnormalities
Child terms with annotated genes: hyperphosphatasia with impaired intellectual development syndrome 5 (1); hyperphosphatasia with impaired intellectual development syndrome 1 (1); hyperphosphatasia with impaired intellectual development syndrome 2 (1); hyperphosphatasia with impaired intellectual development syndrome 4 (1); hyperphosphatasia with impaired intellectual development syndrome 6 (1)
Evidence codes: IEA electronic annotation

Associated genes (1):
- pgap3.L (post-GPI attachment to proteins 3 L homeolog): implicated via orthology, IEA based on PGAP3 (Hsa)

Further genes annotated to more specific terms (4):
pigo.L pigv.S pigw.S pigy.L
